Organism: Mus musculus (genes given as human orthologs)
Source: Harmonizome dataset MPO Gene-Phenotype Associations
Set type: phenotype
Association: gene-phenotype associations from phenotyping studies of knockout mice
Measurement: association by various assays depending on phenotype

Genes (8):
ABCG1, ADGRF5, IDUA, LDLR, MAPKAPK2, NPC1, PLA2G15, SMPD1

Set: abnormal foam cell morphology
any structural anomaly of a cell with a vacuolated appearance due to abnormal deposition and retention of lipoproteins, and typically seen in atherolosclerotic lesions, as well as other conditions, and derived from or related to the group of cells having the ability to take up and sequester inert particles and vital dyes, including macrophages and macrophage precursors, specialized endothelial cells lining the sinusoids of the liver, spleen, and bone marrow, and macrophages of lymphatic tissue and fibroblasts of bone marrow (Mammalian Phenotype Ontology, MP_0009840)
Link: http://www.informatics.jax.org/searches/Phat.cgi?id=MP:0009840
